GO term: 4 iron, 4 sulfur cluster binding
Species: Danio rerio
Database: Gene Ontology annotations
Description: Binding to a 4 iron, 4 sulfur (4Fe-4S) cluster; this cluster consists of four iron atoms, with the inorganic sulfur atoms found between the irons and acting as bridging ligands.
Identifier: GO:0051539
Synonyms: 4 Fe 4 S cluster binding; 4 iron, 4 sulphur cluster binding; 4Fe-4S cluster binding; iron-sulfur cluster 4Fe-4S binding; iron-sulphur cluster 4Fe-4S binding; tetrairon tetrasulfide cluster binding
Parent terms: is a iron-sulfur cluster binding
Aspect: molecular function
Evidence codes: IBA biological aspect of ancestor; IEA electronic annotation; ISS sequence or structural similarity

Genes annotated directly (8):
- dph1 (diphthamide biosynthesis 1): enables, ISS
- dph2 (diphthamide biosynthesis 2): enables, ISS
- exo5 (exonuclease 5): enables, ISS; IEA
- isca2 (iron-sulfur cluster assembly 2): enables, IBA
- rsad1 (radical S-adenosyl methionine domain containing 1): enables, IEA; IBA
- rsad2 (radical S-adenosyl methionine domain containing 2): enables, IBA
- sdhb (succinate dehydrogenase complex, subunit B, iron sulfur (Ip)): enables, ISS
- zgc:110319 (zgc:110319): enables, IBA

Genes annotated directly: enables, IEA (12):
cdkal1, dna2, mocs1, mutyh, nubp2, rtel1, ndufs8b, lias, nthl1, nubp1, tyw1, ndufs7
